# deoxyribonucleoside monophosphate biosynthetic process

Organism: Homo sapiens
Source: miEAA, miRPathDB GO Biological process mature

microRNAs (2):
hsa-miR-193b-3p, hsa-miR-34a-5p
